PMC7471622-mmc5.xlsx-down With Age Toddler adult-Unnamed 3
Homo sapiens, Enrichr library Rummagene signatures

Study: PMC7471622
Set type: gene sets mined from supplementary tables of open-access papers
Resource: https://rummagene.com/

Labelled down (85):
MGST1, EMP1, CD248, DCN, S100A16, ENG, TCEAL7, SPHK1, UACA, SPARC, WNT5A, CYBRD1, AXL, GJA1, HSD11B1, TGFBR2, COL5A1, TGFB1I1, THBS2, MYOF, JAG1, ZYX, GPX8, CDH11, TMSB10,
FBN1, ITGA2, AEBP1, TDO2, GLIPR2, PMP22, FAP, MMP14, LUM, PHLDA1, COL1A2, SLC16A1, PXDN, LAMB1, MYH9, TMEM98, ANXA1, ARHGDIB, TPBG, TNFAIP6, MECOM, CNN2, PDLIM7, CTSB, CRISPLD2,
NOTCH2, PLOD1, AKAP13, TAGLN, ACTA2, RUNX1, ITGB5, ITGA5, CAVIN1, NQO1, COL12A1, DKK3, THY1, C1S, XAF1, MMP2, SMIM3, MSC, IFITM1, INSR, RNF24, ANO6, FCER1G, LGALS1, RRAS,
RND3, A2M, AMOTL1, TGFBI, EMP3, CKS2, WWTR1, IFITM3, ADAM19, AHNAK
